microRNA set: Opioid Signalling
Species: Homo sapiens
Database: miEAA, miRPathDB Reactome mature

microRNAs (11):
- hsa-miR-103a-3p
- hsa-miR-1203
- hsa-miR-1268a
- hsa-miR-1268b
- hsa-miR-1297
- hsa-miR-16-5p
- hsa-miR-4465
- hsa-miR-584-5p
- hsa-miR-585-3p
- hsa-miR-6816-3p
- hsa-miR-9-3p
